Organism: Danio rerio
Source: FishEnrichr library GO Biological Process 2018
Set type: genes annotated to a Gene Ontology biological process

Genes (53):
- nab1b (NGFI-A binding protein 1b (EGR1 binding protein 1))
- sox1a (SRY-box transcription factor 1a)
- snai1a (snail family zinc finger 1a)
- LOC563292 (zinc finger Y-chromosomal protein 1)
- LOC103911751 (uncharacterized LOC103911751)
- phf12b (PHD finger protein 12b)
- mavs (mitochondrial antiviral signaling protein)
- scrt2 (scratch family zinc finger 2)
- rigi (RNA sensor RIG-I)
- eomesa (eomesodermin homolog a)
- ifih1 (interferon induced with helicase C domain 1)
- cops2 (COP9 signalosome subunit 2)
- scrt1b (scratch family zinc finger 1b)
- phf12a (PHD finger protein 12a)
- sall2 (spalt-like transcription factor 2)
- mafk (MAF bZIP transcription factor K)
- znf296 (zinc finger protein 296)
- nr3c1 (nuclear receptor subfamily 3, group C, member 1 (glucocorticoid receptor))
- snai1b (snail family zinc finger 1b)
- si:dkeyp-121d2
- scrt1a (scratch family zinc finger 1a)
- sall4 (spalt-like transcription factor 4)
- znf341 (zinc finger protein 341)
- tcf7 (transcription factor 7)
- sox21b (SRY-box transcription factor 21b)
- plag1 (pleiomorphic adenoma gene 1)
- sox32 (SRY-box transcription factor 32)
- bhlhe40 (basic helix-loop-helix family, member e40)
- sap30l (sap30-like)
- sbno2a (strawberry notch homolog 2a)
- nfe2l2a (nfe2 like bZIP transcription factor 2a)
- mtdhb (metadherin b)
- smad2 (SMAD family member 2)
- sox21a (SRY-box transcription factor 21a)
- ajuba (ajuba LIM protein)
- sfpq (splicing factor proline/glutamine-rich)
- sox1b (SRY-box transcription factor 1b)
- pfdn5 (prefoldin 5)
- limd1a (LIM domain containing 1a)
- nab1a (NGFI-A binding protein 1a (EGR1 binding protein 1))
- si:ch73-109d9
- gfi1ab (growth factor independent 1A transcription repressor b)
- usp3 (ubiquitin specific peptidase 3)
- mafba (MAF bZIP transcription factor Ba)
- vdra (vitamin D receptor a)
- tcf7l2 (transcription factor 7 like 2)
- nab2 (NGFI-A binding protein 2 (EGR1 binding protein 2))
- nup35 (nucleoporin 35)
- zbtb41 (zinc finger and BTB domain containing 41)
- si:ch211-212k18
- nono (non-POU domain containing, octamer-binding)
- carm1l (coactivator-associated arginine methyltransferase 1, like)
- mtdha (metadherin a)

Gene set: smad3a
